Organism: Mus musculus
Source: DoRothEA, low-confidence levels D and E
Confidence scale: A (highest, curated) to E (lowest, predicted from motifs or co-expression)

Confidence E, negative mode of regulation (3):
Vim, Cdh2, Fn1

Confidence E, positive mode of regulation (722):
Tcf4, Phf21b, Tmem278, Zkscan3, Eif6, Kifc2, Fdft1, Marchf8, Foxp3, Zfp280d, Scai, Cdc20, Rasal2, Ido2, Fam221b, Cacna2d4, Rnf144b, Phc1, Srpra, Ap1g2, Uspl1, Pla2g4b, Vps36, Slc25a1, Hif3a,
Ccnd3, Saxo1, Tro, Kctd15, Kcnb1, Rhoh, Sox6, Hspa9, Psmb1, Cgref1, Msra, Mob3c, Fam219b, Tmem179b, Hoxb3, Meox2, Chd3, Arhgef6, Slc35e2, Snph, Procr, Cyp4a10, Pfkl, Nab1, Alyref2,
Ptchd4, Lama3, Syvn1, Epsti1, Treml4, Cd5, Psapl1, Xaf1, Relch, Hspb7, Crmp1, Syne1, Eif4enif1, Ammecr1, Basp1, Meis3, Nipal2, Padi1, Atp8a1, Aspa, Slc12a6, Alg5, Rgs11, Maged1, Tbc1d22a,
Ceacam1, Rarg, Ahnak, Sh3pxd2a, Sorcs2, Pex10, Tmem8b, Opa3, Cntnap3, Plxdc1, Cimip2c, Gfap, Sack1f, Pvrig, Fam20c, Pank1, Btbd8, Tnfrsf14, Lrrk2, Cep152, Map2k2, Poglut3, Atp6v0e, Spata6, Kcnc4,
Entpd1, Ntn5, Cnnm3, Ptprh, Mmp14, Mknk2, Ceacam10, Isyna1, Serpinf2, Ankrd27, Dync2h1, Hmg20b, Plcg2, Ccnl2, Usp35, Mcc, Tmem86b, Pde6b, Atp10d, Rab11fip3, Vstm4, Ciita, Adgrg6, Mfsd12, Samd11,
Lpxn, Tbx18, Trim7, Cables2, Smarcc2, Zfp445, Npas4, Nrp1, Pla2r1, Klk1b9, Sun1, Vash1, Chrm1, Mta3, Glcci1, Pir, Ogt, Caprin1, Zfp532, Lrrc59, Tbx4, Sez6l2, Alyref, Mamstr, Ttbk2,
Ercc6, Gas2, Grtp1, Sox13, Prrt1, Sh3glb2, Plagl1, Dtx3, Khnyn, Adamts10, Slc5a5, Mtus1, Hba-x, Vps41, Supt16, Ptpn21, Kif5a, Ddb2, BC003965, Nelfa, Fgfr1op2, Hnrnpf, Ppp1r1b, Opn5, Cd27,
Gatad1, Arhgap23, Arid3c, Vill, Nrxn1, Echdc2, Klk4, Nup42, Ilk, Fblim1, Dmtf1l, Eif4g2, Cep250, Zdhhc21, Arf1, Gpr63, Frrs1, R3hdm2, Spice1, Pik3c2b, Lpar6, Mmd2, Pacsin1, AW554918, Exoc6b,
Jup, Slc13a4, Wdr90, Cep164, Fgf6, Cdh1, Inf2, Abcc6, Zfx, Paqr4, Tcea2, Tcf7l2, Lrp11, Lsp1, Nsd2, Atf7, Nlrp1a, Hsd17b8, Ttll3, Zc4h2, Rcor2, Ezh1, BC005537, Oprl1, Hmga1b,
Pogz, Tmpo, Slc2a9, Tmod2, Papln, Smtn, Mical1, Ccdc169, Tmem200b, Helz2, Cpt1c, Fer, Ceacam2, Map3k4, Usp47, Gpr161, Ruvbl2, Lrrc37a, Hmga1, Cachd1, Sdhb, Cherp, Hsd3b7, Ifitm5, Tmem74b,
Klk1b1, Sdc3, Hcn3, Itpr3, Nkd1, Pfkp, Odad1, Isoc2a, Gpbp1l1, Pgm2, P2rx5, Phc2, Nckap5l, Siglec15, Slc6a11, Mrto4, Plekhg5, Herpud1, Abca8b, Ttll7, Gabbr1, Sigirr, Kif6, Elavl4, Tiam1,
Zfp248, Fut10, Jag1, Myo18a, Syt5, Ttc39a, Gcdh, Tenm1, Hace1, Tlr5, Slc22a17, Cby2, Usp31, Rhbdd2, Ell3, Abca6, Ccm2l, Nfasc, Pfkfb1, Gpld1, Calhm2, Nova1, Pebp4, Mapre2, Abca7,
Npepps, Prmt8, Kat2b, Vegfa, Cyp4a31, Map3k12, Gls, Dock5, Pls3, Rai1, Far1, Itpr1, Shank3, Gkap1, Grip2, Sh2d4a, Dazap2, Zfp319, Uba1, Igf2, Pdzd4, Cdk19, Mtmr11, Rhot2, Ddt,
Mb, Nlrp1b, Myrip, Klk1b4, Slfn9, Tmem65, Snx21, Atm, Zfp11, Pcmtd2, Gsg1l, Pigt, Ppfibp2, Fbxo11, Tinagl1, Kcnt1, Efs, Npy1r, Cbfa2t2, Cenpp, Smim17, Pspn, Klk1b27, Fam228b, Limch1,
Adam33, Tpcn1, Nr1d2, Ttyh1, Tbc1d2b, Epha4, Klk1b21, Rimklb, Faah, Smim13, Syt8, Fgf17, B3gnt8, Zmym3, Rab20, Fsd1, Rsrp1, Atg16l2, Pyy, Kiss1r, Abtb1, Lkaaear1, Kdm6b, Arhgef4, Zfp771,
Arhgap17, Pim2, Cep57l1, Crisp2, Nr1d1, Ahcyl2, Sfxn3, Gabpb2, Igfals, Muc6, Slc2a4, Pnmt, Gucy1b1, Entpd5, Spata22, Pomgnt2, Stxbp5, Klk1, Igf2bp3, Grhl3, Cep126, Elmo2, Slc5a11, Ss18, Alyreffm1,
Stat5a, Recql5, Srgap2, Slfn8, Micall2, Cnr1, Lpcat4, Rfc1, Lyst, Mknk1, Ncoa2, Ankrd6, Plat, Axin1, Slc5a1, Cttnbp2, Wdr27, Atxn3, Wnt7a, Slc17a7, Unc13b, Wdr83, Cpeb2, Hamp2, Alk,
Grhpr, Fam90a1b, P2ry1, Glyctk, Hip1, Foxp4, Hectd4, Dgke, Bcorl1, Plekhh2, Med15, Clcnka, Zzef1, Syngap1, Traf5, Nmrk1, Klk1b8, Tbl1x, Polr2f, Chrne, She, Plcg1, Zfp84, 4930503L19Rik, Sohlh2,
Pdha1, Ppp1r21, Hamp, Rbm41, Aurkaip1, Hp1bp3, Adcy6, Ikzf2, Rufy3, Ldaf1, Agk, Apaf1, Prdm10, Pkn2, Naaladl1, Stx17, Pygm, Itgb2, Vwa7, Rusc1, Slc4a8, Slc22a13, Cyp4f39, Arhgef7, Srpk1,
Tbck, Cdh24, Plcz1, Rapgef3, Cd248, Tti1, Ubr4, Klk1b24, Myl9, Npy4r, Kcnq1, Tprg1, Sanbr, Adcy4, Anxa4, Mef2c, Katnbl1, Atxn7, Aoc3, Tnrc18, Ascc2, Pax7, Ssh3, Mmp9, Ndrg4,
Rasgrp2, Kri1, Fbxl2, Epb41l4a, Nup210, Klk1b16, Traf1, Fbrs, Smad4, Hdac6, Ldb2, Klk1b3, Ptger1, Klhl3, Nemp1, Zfp462, Ppt2, Cubn, Arhgef10, Nhs, Zfta, Mycbp2, Cib3, Cabp1, Map3k11,
Ulk2, Clstn3, Pnisr, Coxfa4l2, Pdzd9, Rem2, Slc16a2, Ptpn13, 1700034J05Rik, Cep128, Spaca5, Fads1, Wnt4, Prickle4, Rexo1, Klk1b11, Phactr3, Dnajc3, Atp5f1d, Slc22a3, Zkscan4, Fiz1, Llgl2, Smarca4, Lamb2,
Ssbp2, Bdnf, Irgc, Fcgrt, Hspa12b, Arhgef25, Suds3, Epn2, Matn4, Hmgb1, Ago4, Poli, Paxbp1, Cplane1, Tia1, Pdzd2, Efhc1, Mms19, Pigv, Wfdc5, Nyap1, Zdhhc11, AI467606, Mst1r, Sstr5,
Dip2a, Isoc2b, Stat6, Upf1, Rpl37, Pgm5, Ebf1, Snrnp70, Sox5, Wnt2b, Prkar1b, Rccd1, Sema6c, Ppp1r14b, Gata1, Ddx17, Cyp4a30b, Nynrin, Tulp3, Zfp382, Heatr5b, BC034090, Ints3, Aplf, Shmt2,
Vwce, Ephx2, Kcnab3, Lgi4, Atp7a, Pth2, Hoxb9, Nadk, Cdca5, Cxcl17, Pfn4, Pear1, Senp3, Dnaaf9, Als2cl, Cdk4, Rph3al, Klf12, Tdrd7, Ankrd65, Cpap, Galnt15, Ddr1, Dennd11, Mycn,
Zc2hc1a, Rab5c, Bicd2, Slc22a13b, Flrt2, Greb1l, Naalad2, Mpig6b, Tpst2, Slc39a14, N4bp2l2, Syne2, Mcu, Klk1b22, Map2, Ajuba, Ilf2, Fam111a, Ebf3, Gabarapl1, Clcnkb, Gstt2, Tut4, Prmt2, Stx7,
Meis1, Slc13a3, Pld1, Rasd2, Marveld1, Hsd17b14, Zfp78, Cmtm8, Samd14, Emc7, Lysmd4, Dmtf1, Fgr, Calcoco1, Mbtd1, Crocc, Sppl2b, Stpg1, Klk1b5, Katnal1, Tsks, Hc, Mapkbp1, Cyp4a32, Mdfic,
Rassf9, S1pr5, Naa16, Lpin3, Igip, Ogg1, Tmem63a, Pcnx3, Arl10, Chst1, Arhgef18, Ssu2, Wnt5a, Ccdc74a, Sp1, Cd22, Rxylt1, Fam90a1a, Vps13a, Prpsap1, Zfp90, Armc2, Pcdh17, Golt1b, Celsr3,
Nfx1, Fmnl3, Rrp8, Lgals1, Brd10, Mbd3, Tet2, Mink1, Mboat1, Cwc25, Klk1b26, Akr1e1, Inhbe, Stk38, Ttc14, Fimp1, Tcf3, Ppp1r3e, Mllt10, Stx1b, Clip3, Zfp91

Transcription factor: Klf8 (Kruppel-like transcription factor 8)
